# PMC2778737__F4

Organism: Homo sapiens
Source: Harmonizome dataset PFOCR Pathway Figure Associations 2024
Set type: pathway
Association: protein-pathway associations extracted from figures in published literature
Measurement: association by literature curation

Nephron development and cell lineages (Pathway Figure Optical Character Recognition, )

Genes (7):
- CITED1 (Cbp/p300 interacting transactivator with ED-rich tail 1)
- FOXD1 (forkhead box D1)
- RET (ret proto-oncogene)
- SIX2 (SIX homeobox 2)
- TLE4 (TLE family member 4, transcriptional corepressor)
- WNT11 (Wnt family member 11)
- WNT4 (Wnt family member 4)

Study: PMC2778737
Link: https://pfocr.wikipathways.org/figures/PMC2778737__F4.html
